# episodic ataxia type 2

Organism: Homo sapiens
Source: Rat Genome Database disease ontology annotations
Evidence codes: EXP inferred from experiment; IAGP association of genotype and phenotype; ISS sequence or structural similarity

An episodic ataxia that is characterized by periodic ataxia and nystagmus, and has material basis in autosomal dominant inheritance of mutation in the calcium channel gene CACNA1A.

Genes annotated directly (2):
- CACNA1A (calcium voltage-gated channel subunit alpha1 A): EXP from CTD PMID:11985388; IAGP from ClinVar; IAGP from OMIM; 43 more
- LOC130063717: IAGP from ClinVar PMID:28492532

Identifier: DOID:0050990
Synonyms: acetazolamide-responsive episodic ataxia syndrome; Acetazolamide-Responsive Hereditary Paroxysmal Cerebellar Ataxia; APCA; Ataxia, Familial Paroxysmal; CAPA; Cerebellar ataxia, paroxysmal, Acetazolamide-responsive
Parent terms: is a episodic ataxia; is a pathologic nystagmus
